# Luminal epithelia of prostate, prostate female

Organism: Homo sapiens
Source: Human Reference Atlas ASCT+B tables
Organ: prostate female
References: DOI: 10.1002/path.5751

Gene markers (3):
NKX3-1 POTEG TMEFF2

Located in: epithelium of female prostate
